monocarboxylic acid metabolic process
Homo sapiens, miEAA, miRPathDB GO Biological process mature

microRNAs (9):
hsa-miR-3177-3p hsa-miR-125b-5p hsa-miR-155-5p hsa-miR-3678-5p hsa-miR-125a-5p hsa-miR-615-3p hsa-miR-199a-3p hsa-miR-33a-5p hsa-miR-22-3p
